Curated Gene Ontology annotations of one organism
Evidence codes: ISS sequence or structural similarity

cytochrome-c oxidase activity (molecular function, GO:0004129)
- COI (Cytochrome c oxidase subunit 1): enables, ISS

mitochondrial inner membrane (cellular component, GO:0005743)
- COI: located in, ISS

Organism: Strigomonas oncopelti
